# anterior mesenchymal pad of male

Organism: Mus musculus
Source: Alliance of Genome Resources curated wild-type expression
Aspect: anatomical structure

The anterior mesenchymal pad of male (TS:24-TS:27). Three distinct clusters of condensed mesenchyme, centred on the midline of the pelvic urethra develop in the mesenchymal layer of the pelvic urethra of male and can be seen from TS:24 to birth (TS:27). Subdivided into anterior mesenchymal pad of pelvic urethra, dorsal mesenchymal pad of pelvic urethra and ventral mesenchymal pad of pelvic urethra of male. The mesenchymal pads are located where the prostate buds develop in males and are thought to play a role in prostate differentiation. Female mesenchymal pads are smaller and more elongated than those in the male. The pads are visible in haematoxylin and eosin stained tissue and are marked by certain genes; all 3 pads are marked at E17 by Fgf10 mRNA (also present in non-mesenchymal pad mesenchyme) and Scmh1 mRNA specifically marks the ventral mesenchymal pad of pelvic urethra of male/female.

Genes expressed here (2):
- Fgf10 (fibroblast growth factor 10): (TS25, RNA in situ) PMID:21905163
- Rspo1 (R-spondin 1): (TS25, RNA in situ) PMID:21936019

Identifier: EMAPA:36128
Parent terms: part of mesenchymal pad of pelvic urethra of male
